Organism: Homo sapiens
Source: Enrichr library Rummagene transcription factors
Set type: gene sets mined from supplementary tables of open-access papers
Resource: https://rummagene.com/

Genes (10):
RARA, SNAI3, IRF8, IRF7, PPARG, ETS1, RARG, MAFB, FOXD1, BCL6

Set: PMC2810662-gb-2009-10-11-r121-S6.XLSX-Sheet2-PPARD PPARD
Study: PMC2810662
